Disease: Arm Pain
Species: Homo sapiens
Database: DisGeNET, all sources
UMLS: C0239377
Class: Sign or Symptom

Score 0.1 to 0.3 (2):
- FLI1 (Fli-1 proto-oncogene, ETS transcription factor)
- MFN2 (mitofusin 2)

Score below 0.1, mostly text-mined (8):
AVPR2 HTR2A HTR3A NARS1 NDUFS4 CNTN3 ZNF35 SPNS1
